# Emery-Dreifuss muscular dystrophy

Organism: Mus musculus
Source: Rat Genome Database disease ontology annotations
Evidence codes: IAGP association of genotype and phenotype; IEP expression pattern; IMP mutant phenotype; ISO sequence orthology

A muscular dystrophy that chiefly affects muscles used for movement (skeletal) and heart (cardiac) muscle.

Genes annotated directly (18):
- Arhgap4 (Rho GTPase activating protein 4): ISO from ClinVar PMID:10480214
- Avpr2 (arginine vasopressin receptor 2): ISO from ClinVar PMID:10480214
- Dnase1l1 (deoxyribonuclease 1-like 1): ISO from ClinVar PMID:10480214
- Emd (emerin): ISO from CTD; ISO from ClinVar PMID:10220866; ISO from ClinVar PMID:10323252; 1 more
- Fhl1 (four and a half LIM domains 1): ISO from ClinVar PMID:25741868
- Gdi1 (GDP dissociation inhibitor 1): ISO from ClinVar PMID:10480214
- Gtpbp1 (GTP binding protein 1): ISO from ClinVar PMID:16783378; ISO from ClinVar PMID:17576681
- Hcfc1 (host cell factor C1): ISO from ClinVar PMID:28492532
- Idh3g (isocitrate dehydrogenase 3 (NAD+), gamma): ISO from ClinVar PMID:10480214
- Lmna (lamin A): IAGP from MouseDO; ISO from ClinVar PMID:10080180; ISO from CTD PMID:10814726; 8 more
- Lztr1 (leucine-zipper-like transcriptional regulator, 1): ISO from ClinVar PMID:24362817
- Srpk3 (serine/arginine-rich protein specific kinase 3): ISO from ClinVar PMID:10480214
- Sun1 (Sad1 and UNC84 domain containing 1): IEP PMID:22541428; ISO from ClinVar PMID:16199547 | severity, IMP PMID:22541428
- Sun2 (Sad1 and UNC84 domain containing 2): ISO from ClinVar PMID:16199547
- Syne1 (spectrin repeat containing, nuclear envelope 1): IMP PMID:19008300; ISO from CTD; ISO from ClinVar PMID:25741868
- Syne2 (spectrin repeat containing, nuclear envelope 2): ISO from CTD
- Tmem43 (transmembrane protein 43): ISO from CTD; ISO from ClinVar PMID:25741868
- Zmpste24 (zinc metallopeptidase, STE24): IAGP from MouseDO

Further genes annotated to more specific terms (4):
Myh7, Tcof1, Mir208b, Myh6

Identifier: DOID:11726
Synonyms: benign scapuloperoneal muscular dystrophy with cardiomyopathy; benign scapuloperoneal muscular dystrophy with early contractures; EDMD; Emery Dreifuss syndrome; Emery-Dreifuss type muscular dystrophy; humeroperoneal neuromuscular disease
Parent terms: is a muscular dystrophy
Child terms with annotated genes: scapuloperoneal myopathy (4); X-linked Emery-Dreifuss muscular dystrophy 1 (3); autosomal dominant Emery-Dreifuss muscular dystrophy 4 (2); autosomal dominant Emery-Dreifuss muscular dystrophy 5 (1); X-linked Emery-Dreifuss muscular dystrophy 6 (2); autosomal dominant Emery-Dreifuss muscular dystrophy 7 (1); Autosomal Emery-Dreifuss Muscular Dystrophy (3)
